microRNA set: Cerebral Malaria
Species: Homo sapiens
Database: miEAA, HMDD precursor

microRNAs (12):
hsa-let-7i, hsa-mir-142, hsa-mir-146a, hsa-mir-150, hsa-mir-155, hsa-mir-193b, hsa-mir-19a, hsa-mir-205, hsa-mir-215, hsa-mir-223, hsa-mir-27a, hsa-mir-486-1
